# increased single-positive t cell number

Organism: Mus musculus (genes given as human orthologs)
Source: Harmonizome dataset MPO Gene-Phenotype Associations
Set type: phenotype
Association: gene-phenotype associations from phenotyping studies of knockout mice
Measurement: association by various assays depending on phenotype

greater number of T cells bearing either CD4 or CD8 markers on their surface (Mammalian Phenotype Ontology, MP_0008082)

Genes (21):
- ABL1 (ABL proto-oncogene 1, non-receptor tyrosine kinase)
- ARID5B (AT-rich interaction domain 5B)
- ASXL1 (ASXL transcriptional regulator 1)
- ATM (ATM serine/threonine kinase)
- CDK6 (cyclin dependent kinase 6)
- COL10A1 (collagen type X alpha 1 chain)
- DIAPH1 (diaphanous related formin 1)
- GNAI2 (G protein subunit alpha i2)
- IL2 (interleukin 2)
- IL6ST (interleukin 6 cytokine family signal transducer)
- LAG3 (lymphocyte activating 3)
- NFKBIA (NFKB inhibitor alpha)
- NOS2 (nitric oxide synthase 2)
- NPY1R (neuropeptide Y receptor Y1)
- SGPL1 (sphingosine-1-phosphate lyase 1)
- SPNS2 (SPNS lysolipid transporter 2, sphingosine-1-phosphate)
- STK4 (serine/threonine kinase 4)
- TCF3 (transcription factor 3)
- TPP2 (tripeptidyl peptidase 2)
- TWSG1 (twisted gastrulation BMP signaling modulator 1)
- ZEB1 (zinc finger E-box binding homeobox 1)

Link: http://www.informatics.jax.org/searches/Phat.cgi?id=MP:0008082
